Organism: Bos taurus
Source: Gene Ontology annotations
Aspect: molecular function
Evidence codes: IEA electronic annotation; ISS sequence or structural similarity

Genes annotated directly (5):
- ROCK1: enables, IEA; ISS
- VRK3: enables, ISS
- EIF2AK3: enables, ISS
- RPS6KB1: enables, IEA; ISS
- AKT1: enables, IEA; ISS

Genes annotated directly: enables, IEA (87):
- AAK1
- ATM
- CAMK2D
- CDC42BPA
- CDK10
- CDK12
- CDK13
- CDK4
- CDK5
- CHEK2
- CIT
- CLK3
- CSNK1A1
- CSNK1B
- CSNK1G1
- CSNK1G3
- CSNK2A2
- DSTYK
- DYRK1A
- GSK3B
- HASPIN
- IRAK1
- IRAK4
- MAP2K6
- MAP3K10
- MAP3K11
- MAP3K13
- MAP3K21
- MAP3K8
- MAP3K9
- MAP4K1
- MAP4K2
- MAP4K3
- MAP4K5
- MAPK10
- MAPK13
- MAPK15
- MAPK3
- MAPK7
- MAPK8
- MAPK9
- MAPKAPK3
- MARK1
- MARK2
- MARK3
- MARK4
- MASTL
- MELK
- MKNK1
- MTOR
- PAK4
- PAK5
- PIK3CA (phosphatidylinositol-4,5-bisphosphate 3-kinase catalytic subunit alpha)
- PIK3CB (phosphatidylinositol-4,5-bisphosphate 3-kinase catalytic subunit beta)
- PIM1
- PIM2
- PIM3
- PKN1
- PRKACB
- PRKCD
- PRKCE
- PRKCG
- PRKCH
- PRKCI
- PRKD1
- PRKD2
- PRKG1
- PRKG2
- PSKH1
- RAF1
- RIOK1
- ROCK2
- RPS6KA2
- RPS6KA3
- RPS6KA6
- RPS6KB2
- SGK1
- SGK3
- SIK2
- SRPK1
- STK10
- STK11
- STK25
- STK33
- STK40
- TBK1
- TNK2

Genes annotated directly: enables, ISS; IEA (30):
- AURKA
- AURKB
- BCKDK
- CAMK2B
- CDK1
- CDK2
- CDK9
- CSNK1D
- CSNK2A1
- IKBKB
- LIMK2
- MAP3K7
- MAPK1
- NLK
- NME1 (non-metastatic cells 1, protein (NM23A) expressed in)
- NME7 (NME/NM23 family member 7)
- PAK1
- PGK1
- PLK1
- PLK4
- PRKACA
- PRKCA
- PRKCB
- PRP4K
- RIOK3
- RIPK2
- STK38
- STK4
- TSSK1
- VRK1

GO term: protein serine kinase activity
Catalysis of the reactions: ATP + protein serine = ADP + protein serine phosphate.
Identifier: GO:0106310
Synonyms: protein-serine kinase activity
Parent terms: is a protein kinase activity
